Organism: Homo sapiens
Source: Enrichr library ENCODE Histone Modifications 2015
Set type: genes marked by a histone modification in a cell type, from ChIP-seq
Resource: http://genome.ucsc.edu/ENCODE/downloads.html

Genes (2000):
GGT1, BTBD9, SP1, STARD10, DDO, AIMP2, PTBP1, SPAG5, MPPE1, SUPT3H, LOC441242, PRH1-PRR4, TYMSOS, TRAF5, TMEM72-AS1, LOC728024, ZSCAN25, PFKFB3, DCAF1, DNAAF11, GTF3C5, ARHGAP29, RTTN, MET, ZNF845,
TTC7A, EDRF1, LOC727915, IFT56, RPS2, ZNF837, MTCL3, ALKBH4, CAPG, TMPPE, ERN1, C20orf141, GCN1, MBOAT1, ARPC1B, XRCC1, TMEM186, TPPP3, CCDC163, LOC100506178, RBMX2, RPS6KA4, CDCA7, ZNF384, H3C11,
RSPH1, ING4, WDR89, BAZ2A, SPAG17, AK8, CCDC6, HAR1B, DCUN1D5, OPHN1, EMC4, STK11IP, SIRAL1, ADISSP, PEX11G, DDX19B, PSMG2, CLBA1, TMEM140, DHX57, KAZALD1, MTIF3, LOC148189, AASDHPPT, TUBA1C,
PPP2CB, PSMD3, ANKRD29, LOC100505738, ASTE1, SPAG16, DPY19L3, MTHFSD, GATD3, MTRFR, ERCC6L2-AS1, GABARAPL2, NDUFA13, AOX1, ZMYM1, STT3B, CLASP1, LOC254128, AP3M1, PC, PPP6C, YAE1, SOS2, PRR11, HSD17B7P2,
SLC10A7, UBR1, KIF4A, DNAI3, DIP2C, SLC30A7, JUNB, HMG20A, ZDHHC6, FBXW8, ROCK1P1, LRRN3, RTN4IP1, ISY1, SARS2, TBL3, CCDC174, ZNF132, OSTF1, COL16A1, VRK3, PTDSS1, CCDC134, ATP7A, PPP2R3C,
POLR2K, PRORSD1P, EPB41, SENP3, RSL1D1, LOC91450, SCNM1, CDK8, LOC386758, PCYT1A, ATP6V0E2, KCTD11, SLC41A2, LARS1, SLC25A27, DMAC2L, ZNF808, GARIN5A, EBLN2, ZDHHC15, CCDC87, OXLD1, BRF2, NUP107, RNGTT,
MIR3189, CNOT6L, PLIN2, FAR1, CFAP126, TOR1AIP2, FIG4, LOC100289511, FBXO4, SPCS1, PKP3, FGF14-IT1, WDSUB1, SNORD70, ZNF878, ELF1, RPL35A, SERPINB9P1, GDPD4, KCTD21, PPP1R7, LOC100505894, AKR1C3, NFKBIB, EXO1,
MRPS11, SEC22C, ZNF830, EFHD1, TECR, DCTN5, ZNF286A, GSDME, STK26, SH2B1, PTPN23, FLJ32224, LOC100289561, RNF32-DT, KIAA1586, EIF2S3, WASHC2C, ZNF706, UCHL1, PGAM1, SUOX, HOGA1, PDK4, ZNF266, RRP36,
POLH, SIGMAR1, KCNJ2-AS1, MED28, YIPF2, UPP1, ABCD3, CIMAP3, SNORD71, SLC41A1, MORC2-AS1, IGF2BP3, HDAC5, CHFR, YOD1, LTBR, NUCKS1, ZBED8, ATG10, EXOSC2, LOC595101, NLRP1, LOC339803, PIGS, NDOR1,
SNORD15B, LOC100507127, POPDC1-AS1, BCAS2, SULT1B1, ZFP30, IRF2BPL, PIK3CA, SNF8, SCAP, ZRANB2-AS1, PIGA, IFT74, C1QTNF1, ZSWIM2, CISH, TVP23C, SMIM10, HNRNPA3, MIR4479, LRRCC1, CD46, MBOAT7, KRABD1, POP5,
CASS4, ZPR1, C1orf174, COPG1, ABRACL, THAP8, BLM, PPP3CA, ZNF785, KBTBD4, RAPGEF2, C2orf68, GANAB, IKZF2, TSPAN4, IKBKG, RANBP3L, ZNF134, LUZP1, AK3, RAD17, QARS, ZC3H12C, CAP2, KCTD13,
PMM2, PRKRIP1, POMT1, KCTD20, KIF2C, AFG3L1P, GRIPAP1, RNLS, SSTR1, CALCRL, CA5B, SERPINB8, DYNLT5, ABCC4, NEMP2, AKAP12, NDUFA3, LOC100507240, NOP16, RCAN3AS, SERHL2, OAS2, CUTC, ILF2, HIRA,
FAXDC2, NCBP1, SNX24, CERS5, RPH3AL, UTS2B, C10orf105, LOC144481, PMS2, ZNF112, RBMXL1, NHLRC1, HFM1, CWC22, PRMT9, DYNLRB2, CNTNAP1, MRPS7, NME6, LOC729852, BCAS3, ISY1-RAB43, SANBR, CDC42SE2, CDKN2B-AS1,
MRPL20, ZDHHC3, CLCN7, GET3, MIR2682, TCEANC, IRX3, TMEM244, PFKM, ZNF8, PSMA5, RABEPK, AMN1, ARHGAP5, ZNF84, NCAPH2, DDX59, FAM229B, H2BC21, LOC375295, DESI1, PEX12, ZNRF2, VPS4B, RALGAPA1,
UROD, MIR92B, FMO5, STARD4, FLJ40852, SNX16, RBM7, SMIM26, DHX30, PYROXD2, PITPNB, DNASE1L1, TBC1D13, PPP1R42, AADAT, MBD3, ZSCAN30, ZNF57, INPP5E, TGFB2, C1S, VAMP2, CEP135, XPC, THNSL1,
VMP1, XRCC2, LOC283481, HACL1, ZBTB49, POU2F2, CRELD1, PMS2P3, SLC66A1LP, SUPT5H, ADAM17, EIF2B4, NDUFA5, TRMO, PIGF, LOC728723, MOCOS, RNF123, CREBL2, LGALS8-AS1, RGPD5, UQCRC2, PSMB3, NIF3L1, CHLSN,
ZNF501, PAF1, CIMAP1C, KRTAP1-5, MFAP3, OAS3, BBOF1, LRRIQ3, LOC100506068, LOC100133286, ZNF584, FRZB, ARAP1, MMAA, C9orf40, CNPPD1, EIF3F, FLJ36777, FLJ30679, FAU, RSPH9, EXOC2, ZNF454, COPS7B, SLBP,
NSMCE3, ACP2, ROR2, EFCAB10, TIMELESS, KPTN, DNTTIP2, ACVR2A, SP110, SNAP47, MMAB, FOXL2NB, TIMM29, ENTPD3-AS1, CHMP4A, PYGL, TNFRSF14, GNS, BICRAL, BATF2, TMEM100, TBCC, STK4, LOC100289361, SLC30A6,
CLCN3, ZNF324, KLHL18, ZNF764, HACD1, KCNN4, COMMD8, MCCC2, CCDC126, RFC3, QPCT, UQCR10, SFT2D1, LOC728558, LOC100288069, CEP162, ZNF773, DIS3L2, HSF2, NOTCH2NLA, LINC00235, LOC728084, PHYHD1, TRIM13, SSH3,
NDST4, FERMT1, TRIM44, ELMOD3, UQCRFS1, XTBD1, CYB561A3, RWDD4, KAT6B, ASPHD1, ZNF419, TADA3, CRIPT, PRDX5, CAMKMT, SHPRH, PAK1IP1, CXCL3, NCAPD3, H2AC17, PCSK7, SBDS, METTL23, TMEM45A, MRPL1,
QNG1, URGCP, TMEM126A, ZNF213, PTRH1, CRYBA1, TRMT2A, ERBIN, THAP10, ZSCAN9, RAB30, UBE2T, CCS, STK36, HOXD9, C11ORF48, RPL39L, ZNF81, WIPF2, CYP2U1, LOC400657, CSDC2, HSPA5, PDHA1, EXOSC6,
EIF4B, ENTPD6, RELB, PREPL, P2RX6P, NR1H2, AMZ2P1, RRP7A, HELLS, XPNPEP2, CFAP20DC, VPS33A, RAD54L, ZBTB3, LOC375190, ALS2CL, DHX36, SDSL, BCL2, N4BP2L1, AP2A1, PRDM10-DT, LOC100128822, LOC100130581, DFFB,
EXOSC9, TNFAIP8, BTN2A3P, MIR564, SPACA9, NTRK1, MSL1, LRRC73, CNPY4, ENTPD5, HACD3, ZNF586, TTLL5, PIGH, POLB, LOC647323, TATDN3, IL12A, ZBTB5, PIKFYVE, NEU3, DCAF11, STAG3L4, AHCTF1, SRXN1,
CFH, PIBF1, EMSY, TYW5, UBFD1, FAM156A, FSAF1, TIGAR, FAT4, PLEKHM3, CTSC, SYF2, GUSB, SLC7A11, LAGE3, ICAM1, TTC8, ZNF850, GPR173, UFM1, CDK11A, PRMT7, ARMC1, RAMAC, ZNF843,
PRCC, ERCC6, BBS9, GATC, ALAD, TIMM44, MIR2277, SLC22A5, SDE2, LOC100132352, SMIM11, TNFSF13B, BMS1P4, IRAK1BP1, BIRC2, CCDC40, SLC4A7, PSMC3IP, ECD, ALDH3A1, NAPEPLD, ZNF627, LOC100505681, GBP2, MRPS27,
IFITM10, NDUFAF7, IFT140, FBXL18, TMEM161B, RELA, ZC3H8, SNORD1A, HNRNPA1L2, FUT2BP, PODNL1, ANKHD1-EIF4EBP3, CCNF, RUSF1, PIGU, SLC25A5-AS1, C16orf46, PPT1, MYL6B, NLK, EFCAB13, HENMT1, LIMA1, DNAAF9, DHRS1,
ZNF559-ZNF177, CWF19L1, SKA2, ZSCAN16, PTPA, TIMM13, DDX50, PGBD1, ACOT1, FAM204A, LOC100271836, AK7, UFD1, POLR3D, PGLS, EFCAB7, CYTH1, BAD, GTF2F1, CMTM7, NCK1, FRA10AC1, EIF3L, ZNF487, ZNF250,
ZNF446, MIRLET7G, TM9SF1, TCN2, ZKSCAN8, MLLT10P1, CCNT2, USP20, SNX17, IFIH1, CYP27A1, LOC100505666, COX7A2, MPP1, MYBBP1A, HUNK, XKR9, SLC35A3, NXF1, ZNF32, VGLL4, AFF1, ADD1, MORN2, LRPPRC,
CENPS-CORT, WAPL, XAB2, BCL9, SUZ12, NLN, CENPS, NEK2, CHCHD2, PDXDC2P, RABGGTA, CMPK1, NELFB, MIR34B, ZNF579, TOMM70, NIPA1, PAPSS2, LOC144486, FAF1, ATP6V1D, MAP2K7, PER3, TMEM192, RARS1,
TRAIP, CDC40, MIR1908, LOXL3, PTCD2, CPEB4, NIPSNAP3B, ALG8, CDKL3, C18ORF21, H2BC8, CMTM3, ZNF20, TOPBP1, COG3, ZNF765, MRPL2, ZNF442, FAM107A, TMEM91, RCAN3, BORCS8-MEF2B, CEP104, ZNF529, TPM4,
DDX6, NDUFB11, ZNF180, TIGD7, MCAT, TMEM154, ZNF721, ATG12, TMEM128, SLC35A4, MRPL49, ARB2A, NDUFA7, CIDECP1, POGLUT1, ZDHHC5, RNF138P1, TADA2A, KIAA1671, MYCBP, SRP14, MIR4645, TTC23L, FPGT-TNNI3K, CYB5R2,
STAT6, SLC15A4, TUFM, LIN52, LOC100288846, ZNF555, NEMP1, GSDMC, FCHSD1, ZNF615, LOC100134713, C11orf65, STXBP6, ECT2L, MIR23C, WASHC5, SLC22A4, KYAT3, NDUFS3, SHC4, NSA2, NHSL1-AS1, KLHDC1, HARS2, TLR3,
PEX7, C1QTNF6, TTLL7, CAPN1, CCNK, ZCCHC17, MRPL16, TNFSF12-TNFSF13, SMG9, NCOR2, SCYL2, POLK, CDC23, JMJD6, ATP6V0D1, DPM1, RPF2, ERLEC1, MAB21L1, DMAP1, DIP2A, RAVER1, ATP9B, ARL2, CD58,
ASCC2, LOC100133612, ATP1A1-AS1, PDHB, STX4, ZNF780B, IDH3G, EIF2B2, CXCL2, PDE7A, HASPIN, FKTN, NKIRAS1, KLHDC8B, RAB27A, NMRAL1, RPS6KA5, IVD, ZC3H3, IFT122, PSRC1, THADA, SLC25A46, ZFP28, LPP-AS2,
C8G, TRAPPC2B, ZNF300P1, TECPR1, TBC1D22A, SIRT2, USO1, ZNF182, EMG1, IRAK4, LOC100630923, TRAF1, RNPS1, CEP41, SKAP2, MRPS16, TYW3, NDUFA11, TRIM38, NUCB2, MRPL19, DNAL1, ROGDI, HDAC1, RNF182,
POLQ, SPAG5-AS1, HAX1, DTX3, TVP23C-CDRT4, ZNF77, GUCY1B1, GTPBP10, TRIM3, TRIM56, MROCKI, ZNF300, CCDC28B, VWA3A, ZNF582, LRRIQ1, ZNF74, LAMTOR4, G6PD, TARS2, PDSS2, BCO2, DNAJA3, RBBP8, COIL,
LOC100507564, SMPD2, ARPC3, FILIP1, SNX27, TNKS2, KMO, E2F2, AHSA1, ZNF611, ZNF318, HMCES, BPNT1, SENP3-EIF4A1, WASHC2A, TRAPPC13, MMACHC, BTN3A1, ZNF33B, AFTPH, IZUMO1, NICN1, DDX39B, RBM34, IBTK,
CDC25A, ZNF75A, PON2, PRMT1, ZNF628, DLGAP5, C15orf40, LAMA3, TMEM131L, ACADS, MT1X, ST7-OT4, EIF3J, GLIPR1L1, ORMDL2, FAF2, DPY30, RPPH1, HSPA13, PACRGL, DENND2C, PLXNB1, ARRDC1-AS1, MTFR1L, GAB1,
LOC284385, ACTL10, USP2, LBR, PTPN21, ACOX3, SMIM13, MRPL10, TAF6L, METTL27, SUGT1P1, NOL6, TMX2, AS3MT, CHUK, ZNF346, PACC1, LOC100128682, MRM3, SLC25A32, B3GALT4, PHB2, ZNF333, NDUFB9, GDPD3,
MTG2, MCPH1, THAP3, ZNF667, GHDC, COPG2, OLFML3, UCHL3, KTN1-AS1, LXN, ZBTB26, ANKRD10, EP300, MTERF1, NOL9, SPG7, PSENEN, TRIM9, ZNF540, MBTPS1, OCEL1, MYLK-AS1, TDP2, ID3, DPCD,
AKAP7, VPS54, ITFG1, RO60, C2CD3, DAD1, LOC100132707, CBX6, PNO1, TMX2-CTNND1, YARS1, FAM167A, C1orf53, SLC12A2-DT, ZNF544, APOO, PPIC, PCDHGA11, TEF, AGTPBP1, LOC643733, CENPH, MIR101-2, RNF32, DIS3,
BZW2, TRANK1, NDUFA2, TANC1, DNAJB11, HECTD2, AFG3L2, MX2, MTFR2, CBY1, CRPPA, GSE1, SAYSD1, RTL3, LOC400752, TUFT1, FAM185A, COA7, HOXA4, SDF2L1, HP1BP3, SMIM15, PARP14, POSTN, LOC728743,
MC4R, CYB561D2, CRAT, SNORD1B, PYGB, TRMT10C, KLC4, ADAMTS13, HEXIM2, TSPAN10, TUBE1, MDP1, TSR2, CLCF1, CXorf58, ZFP90, RAD51AP1, MDM4, AMACR, CEP68, ALDH7A1, LOC100134368, KDSR, LRRC58, SLC25A12,
TRIAP1, KLHDC9, USP45, SPIN3, RAB4B-EGLN2, QTRT2, STX5, SETD4, LYRM4, DHX29, SNORA21, MIR3184, IDUA, IDH3B, GFM2, CLEC11A, GABARAP, GIN1, HSP90AB1, TOMM34, TUBB2A, DNMBP-AS1, BECN1, YIPF1, EEF1AKMT2,
TSR3, WDR18, CABYR, YBX1, THOC1, CDIP1, TIGD5, TMEM170A, ANKRD26, GRHPR, ZNF784, RHOJ, C12orf57, LRRC75B, TMEM250, RAD54B, ZFTRAF1, POLR1G, PJA2, MCM5, CBX5, NECAP1, PEAK1, DNAH12, CSPG4,
ATG4B, TMSB15B, PLOD1, MAU2, ASH2L, ZNF382, PPP1R3F, SLC13A3, LY6S-AS1, CUL9, WDR54, NAPG, B3GNT9, RPLP1, YIPF6, CCDC171, MAK16, SPTLC1, RBM10, MTFR1, CPLANE2, DNALI1, ZNF426, MMP19, AMOT,
ARPIN, LOC100506874, IKBKB, SPATA7, ESM1, UBXN8, JOSD2, APOM, ZNF230, DNAAF3, MED25, SHARPIN, ZNF418, TRMT44, CDCA2, MIR4748, ERLIN1, TXNDC15, RBM27, LOC654342, PRKACB, GPATCH4, RIOX1, RNF139, ZNF560,
ARPIN-AP3S2, PDE3A, LOC100505648, NEK4, MIS18A, ZNF565, SIDT2, SSMEM1, NAA60, AGTR1, MED7, SENP1, LENG1, FLVCR1, ANKRD49, SNORA17A, POLE4, CSTF1, C19orf25, KIAA0825, FAM161B, CLHC1, GLOD4, ANKHD1, CARD8-AS1,
H2BC18, EMD, GPAM, ARL5B, JOSD1, PEX5, RPL7L1, ZNF573, NSL1, PXT1, ZNF271P, TOR1A, ZMYND11, DCLRE1C, PDK2, POLRMT, SLC60A2, MVD, EEF1G, LOC646324, PYCR1, LOC100129027, MANEA, STIM2, CH25H,
SFXN4, MSANTD2, KBTBD3, RTL5, MIR34A, CAT, B9D2, CEP83, EDEM1, DTWD2, APMAP, HYKK, SLC2A1, AKIRIN2-AS1, ETFRF1, DGKH, APOL6, ADIPOR1, FKBP5, TYK2, LURAP1, ZNF205, LOC439994, RBFA, PIGX,
DCAF17, PDZD11, QPCTL, UTP15, SGMS1, ZZZ3, VPS50, RSF1, VWCE, PCSK4, DYNC2I2, KCNAB2, RFK, FOXL2, SNORD100, HEXA-AS1, LYSMD1, NUP93, RAB4B, SEPTIN7P2, EEF1D, IL6ST, EARS2, STPG2, EDC3,
SYNPO2, TEAD2, ABCA6, MLH3, DNAJC18, EHMT1, CAPS2, POLR2F, SLC2A5, RUNX1, RANBP2, ZNF652, VCF1, WDR7, RBBP4, BORCS8, EIF6, GALNT5, OSCP1, ZNF684, ZFP37, MTMR9LP, CCDC43, USP4, ZNF821,
PSME3, ZNF575, PSME3IP1, RIMKLB, CTNS, STX12, MRPS14, NUDT18, SGTB, OGFR, CMC1, XPO5, PSMC4, PIMREG, LOC100130855, METTL1, RIC8B, MIR3936HG, IL17D, C22orf23, POLDIP2, MRPL9, CSNK2A1, MCMBP, ARL6,
IFT172, ZBTB38, LOC401397, IST1, SLC26A2, UBE2D4, FAM149B1, TBX6, CCDC83, MYO1D, ADAM15, DORIP1, MRPS12, PEMT, RUNX2, ZNF391, POP4, FRG1BP, YPEL3, ZNF18, SLC35E1, PYGO2, HDHD2, ARMC9, FNTA,
FBXL9P, LOC284408, CDK11B, FANCB, TRMT11, CFAP68, GALNS, NVL, MCMDC2, GMPPA, PMS2P5, ZNF263, QRSL1, ZNF527, TOMM40, C4orf51, NAP1L5, LOC285074, ERG28, NXT1, NQO1, MPV17L2, SCARNA16, ABCB7, DDX19A,
NMRK1, GNE, AMDHD1, BLOC1S3, AZIN2, SNORD58A, SMPD1, ZBED8L, SMDT1, GTSE1-DT, ADCY3, TMEM67, LOC100130987, ZKSCAN2, NAP1L4, TSG101, LINC00312, AGPAT5, GRPEL1, NSMCE1, IGFBP6, ZMYND10, PSMC2, C16orf86, PTRH2,
DYNLRB1, SMOX, MICAL3, ZFYVE9, RETREG3, TAF12, TMEM147, VTI1A, ZNF799, TOR2A, LOC340037, ANAPC7, ANAPC1, GSDMD, HYI, ZNF484, USP15, TM7SF3, GALNT6, IRF2, ZNF749, PCYOX1, FTCDNL1, CDC42, SERPINI1,
TXNIP, VWA8, MIR663A, PSAT1, POLL, NEURL2, STXBP4, MBD5, TASP1, BRAP, P3H3, NUFIP1, WDR5B, MTIF2, MRPL55, ATXN7L2, PGM2L1, PSMG1, AGAP2-AS1, FTH1, ZNF43, MRM1, ITSN2, RNU6ATAC, TATDN1,
GUCD1, TUBG1, C9orf78, TPMT, DRC1, NDUFS5, C4orf36, DNAH7, SRGN, HMGN4, SLX4, ZBTB20, HMBOX1, KIF7, TAFAZZIN, ERICH6, VSIG10, COPB2, ZNF594, ABT1, TTC27, MIR4799, COQ5, LOC253039, PDCD7,
CKAP2, ARAF, NOP14-AS1, EML3, AK9, TMEM200B, COX11, TSEN2, MED16, FLACC1, ZNF432, TFIP11, NPHP1, NOP9, CLEC14A, HSDL2, TTC28, ARL2-SNX15, RDH10, GPRASP3, ABTB1, LARP1B, FPGT, HNMT, PGBD4,
INGX, LAPTM4B, LOC152217, KCNT2, TIRAP, PARP3, COPS3, DIDO1, TMEM68, PILRB, CAPRIN2, LCOR, HIBADH, TAF7, SHBG, DEAF1, TUSC2, EMC7, HSPB6, PAN2, MIR1322, ZNF443, DCTPP1, SOD3, ROM1,
SUMF2, CPAP, EMX2, RNF25, COX7A1, WDFY3, CCNYL1, TAF9B, GMCL1, POLR3F, MCM8, LRFN4, GLT8D1, LOC641298, MKS1, C18orf32, MIR3648-1, PSMD5, POM121C, MRPL43, ZNF600, VWA5A, NDUFAF1, SEC16A, LINC00471,
LOC202781, LOC391322, ZNF717, SAP30BP, EBLN3P, TSTD2, SSH2, BCL7B, RFT1, SGF29, LOC100505702, ZNF22-AS1, TOP3A, AP5B1, BRD10, ROPN1L, NAP1L3, ZNF528, LOC100127983, AUNIP, MRPS18C, ZNF571, ZNF189, C1orf74, TRPC6,
ZC3H18, RNF216, BIN1, ENKD1, HMOX2, PHRF1, SNORD27, BEST1, TBC1D9, LDAH, DEMA1, GOLM2, AGK, LGALS3BP, PRR13, ERH, METTL18, BPHL, SETD2, ANKRA2, FANCL, NCBP2, TRIM35, SNORD76, SNORD55,
CRACR2A, LRRC46, LOC728752, COA6, SREBF2, USE1, PTPDC1, SLC17A5, HBP1, DDX23, ZNRF2P1, SCLY, SERP2, GID8, C8orf33, STOML2, NTPCR, DBI, MIR3939, COPB1, PKIA, OSTM1, CPNE8, DHX35, COMMD10,
COA1, CCT6A3P, ATOH8, ADPRH, ARHGEF11, PLA2G4C, EFCAB6, PEF1, SNRNP200, ZNF143, ZNF747, DGCR6, TMED10, MTHFD2L, ZNF93, METTL17, MAGOH, PALB2, FKBP10, MAP3K13, BTF3L4, CXCL5, MTX1, GUSBP5, GAN,
TBC1D9B, ZNF614, FCSK, ZNF813, APAF1, CHST14, UBA6, CSAD, FAM120AOS, SLEAR, BCKDHA, RRAS, FAM3A, SNORD21, FBXW9, TPGS1, BSCL2, MTRF1L, NHLRC2, CCDC124, R3HDM1, DHFR2, TMEM120B, SSBP1, ATG4C,
POLR2B, HARS1, C19orf44, TAF6, PLXNA2, TRAPPC11, DAB2IP, PIGP, BTD, MDK, TDG, EPG5, DELE1, RUVBL1, NAT10, RRP7BP, CSTF2, BIRC3, INKA2, DTNA, MIR4733, C1orf35, CRIP1, ADAT2, PANK4,
PLCXD1, CNEP1R1, PEX13, KIF14, KCTD4, ENTREP3, ZNF585B, FOXQ1, ZKSCAN7, GCC2, AKAP10, SUPT4H1, ZNF155, WSB2, DDX49, ARMCX4, LOC100130872, XGY2, LINC00102, TBC1D25, ZNF641, ZNF451, XYLB, POLR2I, TAF13,
MFAP5, ZNF577, AFMID, SNORA31, ZNF502, CHAMP1, IFIT2, POLR1H, TMED4, ZNF777, CCDC191, PLXNB3, IPO9, NPAS3, YJU2, MRPL39, CSTPP1, MIR760, GPAT3, RBM19, IFT52, FCHO2, CASP8AP2, ZNF415, MIR4741,
MYO6, VPS13B, GGCX, KIF6, TRAP1, LOC729506, STRIP2, DUSP29, IFI30, WDR3, AKAP9, SNORD102, ZNF491, LOC646999, SLC9A6, PTGIR, PLAT, RAD9A, UBE2E2, FRK, ITGA10, FNBP1L, BEX3, GNPTG, HMSD,
QSOX1, LOC283922, MIR4792, PCGF1, MLF1, FANCM, ADORA3, ELOC, WWOX, DNAI7, GIMAP2, PPIL3, HNRNPH2, IP6K1, ATP6V1E1, TMEM42, LOC646851, SLC35E2B, PRELID3B, FAM114A2, STUB1, COG8, ZNF700, LRIF1, CFAP44,
MIR639, GDAP2, RBM42, IFT70B, MRPS21, C1GALT1, ZNF440, CTU1, SAC3D1, SETD1A, S100A13, TMCO6, POLR2J, ZNF284, ZNF562, LOC100507462, ZKSCAN4, SNORD54, GNPAT, MRPL47, MIRLET7A1, GRK4, SPRED3, SLMO2-ATP5E, RAB1B,
RUFY1, TESK2, UBA7, CDIN1, TMEM208, TPR, SLC7A6OS, CIPC, HEXA, GPN3, LRWD1, AIFM1, CEMP1, KRT10-AS1, PSG1, MNS1, AGBL3, KHDC4, WDR45, FYCO1, INTU, SEH1L, TBCE, ANKRD27, DLC1,
FKRP, CFAP263, IFT22, ZNF420, NAXE, TMEM39B, PFKFB2, AGO3, ATG2B, TWNK, TRIP4, RWDD2A, RUNX3, LRBA, USB1, CLIP3, DNAJC19, INO80, SAMD12, ADK, CCDC34, MIR659, SLC38A10, CEP57L1, LHPP,
CHAC2, BUD31, ZNF547, ZBTB14, MDN1, DRG1, COQ7, POLE2, NUP188, FLJ37035, SP140L, LOC100505687, H2AC14, BTN3A3, CEP70, LOC100507589, LOC100131726, RGS9BP, MRTFB, SETD3, KCTD5, PSG10P, SLC33A2, TERC, AIP,
LLPH, BCO1, IFI6, TMCO1, STEAP1B, SPON2, EGR1, SF3B2, MRPL38, PNPT1, CPSF2, SWSAP1, MUTYH, RHBDL2, SRRT, SCARNA20, SAMM50, GCDH, KMT5C, RNF130, GTF3C6, ALG11, PARPBP, ZSCAN21, DMXL1,
ZNF302, MTRR, CASP8, ATP8B4, TTC38, KLHL41, FLI1, KCNK2, LYAR, IL1RN, ATF6B, SNORD5, MIR623, TOMM6, LOC100652739, CDON, ZNF605, SMC3, DEPDC7, RHOT1, RBM12B-AS1, TNFSF12, DEPDC5, VCAM1, MZT2B,
LINC00339, GPN1, FARSB, TMEM205, UBL5, TEFM, MIR3978, RPL37A, LIPT2, PRMT5, MIR3687, PPP2R5D, IWS1, GTF3C2, ZNF566, GPALPP1, ZNF10, MIR4784, RAB11B, TEX9, POLR2J4, HSD17B11, STEAP4, STRADB, PDCD11,
PCBD2, LOC100506994, ZNF174, SMIM7, WDR48, PQBP1, MPP2, CDO1, LOC284648, SPATA24, ACACA, DTYMK, BYSL, NDUFV3, SKA3, MIR4439, MRPL58, ZNF783, ERAL1, MDGA1, HIGD2A, RPP25, BBS5, DCK, MIR93

Gene set: H3K27ac fibroblast of dermis hg19
